# embryonic skeletal joint morphogenesis

Organism: Danio rerio
Source: Gene Ontology annotations
Aspect: biological process
Evidence codes: IBA biological aspect of ancestor; IMP mutant phenotype

The process in which the anatomical structures of skeletal joints are generated and organized during the embryonic phase. A skeletal joint is the connecting structure between the bones of the skeleton.

Genes annotated directly (4):
- gja1b (gap junction protein alpha 1b): acts upstream of or within, IMP PMID:19150347
- plxna3 (plexin A3): acts upstream of or within, IMP PMID:22542598
- sema3d (sema domain, immunoglobulin domain (Ig), short basic domain, secreted, (semaphorin) 3D): acts upstream of or within, IMP PMID:22542598
- nkx3-2 (NK3 homeobox 2): acts upstream of or within, IMP PMID:34411150

Genes annotated directly: involved in, IBA (4):
hoxa11a hoxa11b hoxc11a hoxd11a

Identifier: GO:0060272
Parent terms: is a embryonic skeletal system morphogenesis; part of embryonic skeletal joint development
